GO0045862 positive regulation of proteolysis
Homo sapiens, miEAA, miRWalk GO mature

microRNAs (47):
hsa-let-7b-5p, hsa-let-7e-5p, hsa-miR-1-3p, hsa-miR-100-5p, hsa-miR-103a-3p, hsa-miR-10a-5p, hsa-miR-125a-5p, hsa-miR-130b-5p, hsa-miR-140-5p, hsa-miR-145-5p, hsa-miR-148b-3p, hsa-miR-149-5p, hsa-miR-150-5p, hsa-miR-155-5p, hsa-miR-15a-5p, hsa-miR-16-5p, hsa-miR-181b-5p, hsa-miR-181d-5p, hsa-miR-182-5p, hsa-miR-183-5p, hsa-miR-192-5p, hsa-miR-193b-3p, hsa-miR-194-5p, hsa-miR-200b-3p, hsa-miR-200c-3p,
hsa-miR-21-5p, hsa-miR-215-5p, hsa-miR-23b-3p, hsa-miR-25-3p, hsa-miR-26a-5p, hsa-miR-26b-5p, hsa-miR-30a-3p, hsa-miR-30c-5p, hsa-miR-320a-3p, hsa-miR-324-5p, hsa-miR-331-3p, hsa-miR-374a-5p, hsa-miR-429, hsa-miR-450a-5p, hsa-miR-615-3p, hsa-miR-671-5p, hsa-miR-7-5p, hsa-miR-874-3p, hsa-miR-877-5p, hsa-miR-9-5p, hsa-miR-92a-1-5p, hsa-miR-92a-3p
